# DNA-methyltransferase activity

Organism: Bos taurus
Source: Gene Ontology annotations
Aspect: molecular function
Evidence codes: IEA electronic annotation

Catalysis of the transfer of a methyl group to a DNA molecule.

Genes annotated directly (1):
- DNMT3B (DNA methyltransferase 3 beta): enables, IEA

Further genes annotated to more specific terms (2):
- DNMT1 (DNA methyltransferase 1)
- DNMT3A (DNA methyltransferase 3 alpha)

Identifier: GO:0009008
Synonyms: deoxyribonucleate methylase activity; deoxyribonucleate methyltransferase activity; deoxyribonucleic acid methylase activity; deoxyribonucleic acid methyltransferase activity; DNA methyltransferase activity; DNA transmethylase activity
Parent terms: is a methyltransferase activity; is a catalytic activity, acting on DNA
Child terms with annotated genes: DNA (cytosine-5-)-methyltransferase activity (3)
